Organism: Homo sapiens
Source: Harmonizome dataset CCLE Cell Line Gene Expression Profiles
Set type: cell line
Association: gene-cell line associations by differential expression of gene across cell lines
Measurement: gene expression by microarray

High expression (429):
DSCAM-AS1 SGCG DSCAM PARD6B ELP2 RGS22 LINC00052 COX6C DNASE1L2 SFXN1 GPATCH2 SLC39A6 MALRD1 PPM1D SPAM1 PSMD6 SENP8 HEATR6 BCAS3 USP32 NHP2 PSMD12 ACACB SPPL2A FAM234B
RMND5B RABIF TRIM37 NCOA3 RAD51C THOC7 TFF1 RPS6KB1 N4BP3 NUP210L NECAB1 H2AJ TRIQK TMEM64 GATA3 TACO1 WDR73 KCNK15 BRIP1 EEIG2 BCAS2 ADAMTS19 RNFT1 TUBD1 CELSR2
APPBP2 GREB1 COPS9 GDAP1 TBC1D9 INTS2 DRD1 SPTSSB STOML3 PRMT6 RERG HSPB8 C1orf56 DCPH1 ZNF778 PFDN4 PSMC5 H3C8 SEMA4C INHA CCDC170 MED13 ITPK1-AS1 TMEM18 SKIC8
SMARCD2 TRAV39 CLTC GNG13 EPB41L5 ANXA9 BAG3 CCDC83 ALOX15 SH3BP5 MROH1 KICS2 MED13L LOC643355 AK7 CCDC47 IFT122 LINC01547 DLG5 ESR1 CCN5 RMDN1 HTR1E SULT2B1 MRPL41
UNG CEP15 LOC100652972 TRIM33 KCNC3 RMND1 ISOC1 H2AC8 WWP1 SOX3 CALCR USP8 PPDPF CYB561 ZZEF1 SMG8 VPS33B HSCB SRGAP3-AS2 SERPINA5 NELFCD GID8 SUPT4H1 SLC7A2 AP4B1
ZNF630 CT62 HIPK1 SKA2 LYPD6 CSNK1G1 SPATA9 ABCA12 SLC5A8 SIDT1 RNF114 NR1I3 SULF2 DSCR8 NHERF1 GPD1L FBXO22 LIN7A LILRA1 INSYN2A IGSF1 BAG1 PRLR TMEM205 GRB2
EFCAB11 LEO1 PNPO TMED3 OR8D2 TMEM175 SYTL2 NMD3 PRRT3 GFRA1 CSDE1 H2BC5 TCF25 DRC12 PGR NPY1R SYT12 C5AR2 SEC11A COQ6 HMGCLL1 ABAT MBTPS1 ST20-AS1 BOLA1
SLC12A5 IGF1R LINC02875 CATSPER3 MYLIP DCLRE1B DNAAF1 CMYA5 ZNF512B MRPS23 FTSJ3 ZBTB42 FBP1 TMEM187 LOC100506325 C17orf58 LDHD CDYL2 GALNS SLC27A6 RAP2C RAE1 SLC34A1 CCDC78 RTN4RL1
STRADA OR2L1P ADCY5 IFITM10 CIB3 TEX14 SPATA2 H2BC10 NR2C2AP NDUFV3 NUDT16L1 PRR7 MREG KCNJ3 GUCY1B2 NDUFAF6 LYRM2 SLC35B1 SPATA2L H2BC21 SERTAD3 RAMP3 ANKRD39 SAP30BP THSD4
FTO UGT2B15 SCUBE2 EDF1 LLGL2 H3-4 SCAND2P TM9SF1 KCTD21 NTN5 NR2E3 KCTD3 HOOK2 LONRF2 SPOPL EEF1A2 GALK1 RAB3D LGALS8-AS1 CA4 CDC42BPG TBC1D30 GSC TSEN54 CLCA3P
GDPD3 DCAF11 GNAS ACOT4 LAGE3 LINC00029 XBP1 PSMD7 PRPF6 RAB22A RANBP17 OBSL1 IRS1 IRX5 LRRC37A5P SLC24A3 SUSD4 AP4E1 FNDC10 TANC2 LPAR2 DYNLRB2 EMC3 RECQL5 AMZ2
ADPRHL1 ZBTB9 MCCC2 DOCK8-AS1 PPP1R3D H3-3B ZDHHC24 FREM2 SDR42E1 MOCS2 TRIM45 ATP6AP1 CHD6 SNHG9 ADAM32 ULK3 VMP1 RHPN1-AS1 C1QTNF6 LOC728613 EBAG9 NOL11 DHX40 TM7SF2 MSI2
YIPF2 SPTSSA MEPCE CST9 EMCN STARD10 TCEAL4 LDOC1 ECHS1 ZNF687 HACL2 THEM6 MAP3K8 EXOC3 ALDH3B2 DPY19L4 PDE6A RHPN1 PEX39 TYW2 CCDC63 SLC66A3 SAR1B TET2 KYNU
OAZ3 SYTL5 PLXNA3 DCAF13 USP6 TLK2 INAFM1 SEPHS2 IRX3 MSRB2 H4C8 PDPK1 KCNH1 IL20 ATXN7L3B PSMA4 MAPK3 ADAM2 MLYCD SPRYD3 CLDN3 MOBP SLC25A43 MPND HAGHL
MYO16 SWSAP1 SCAMP2 OSR2 PPP1R37 PIAS3 ZG16B SUMO3 SERPINA3 SFXN5 LCA5L ARHGAP36 KCNK2 TCHH VPS37C WWOX MRPL9 FBXW9 FASN H4C7 PLIN5 ARF3 MLN CYP4F22 COIL
TTC39A NECTIN2 PGLYRP2 BPTF H2BC6 H2AC17 NOP9 EPHA4 ACKR3 PRXL2A TAOK2 NPY5R PCBD2 PBLD ADGB LMTK3 SLX9 SHANK2-AS3 H2BC7 TSPYL1 DEGS2 SYNPO2 YIF1A ZDHHC12 TDRKH
KIFC2 KCNE4 VTCN1 GRINA ENPP1 KLHDC4 CACNA1D GPER1 IPO4 SFTPD FAM241A SLC2A4RG P2RX3 SGSM2 LOC401052 ABCG2 MRPL10 CYB561D1 NCAM2 SPATA17 PACS2 LINC00173 PEX11A CRABP1 NOBOX
AAGAB FLVCR2 NRAS PCDHB3

Low expression (124):
- LINC00545 (long intergenic non-protein coding RNA 545)
- HOOK3 (hook microtubule tethering protein 3)
- PLCXD2 (phosphatidylinositol specific phospholipase C X domain containing 2)
- SLC25A31 (solute carrier family 25 member 31)
- FNTA (farnesyltransferase, CAAX box, subunit alpha)
- LY6G6F (lymphocyte antigen 6 family member G6F)
- CASP3 (caspase 3)
- SDHAF3 (succinate dehydrogenase complex assembly factor 3)
- NUP42 (nucleoporin 42)
- PLCD4 (phospholipase C delta 4)
- MIR205 (microRNA 205)
- AGPS (alkylglycerone phosphate synthase)
- ASB2 (ankyrin repeat and SOCS box containing 2)
- BACH1 (BTB domain and CNC homolog 1)
- KRTAP9-9 (keratin associated protein 9-9)
- NAV2-AS4 (NAV2 antisense RNA 4)
- ABCD2 (ATP binding cassette subfamily D member 2)
- TMEM123 (transmembrane protein 123)
- UBA3 (ubiquitin like modifier activating enzyme 3)
- SIGMAR1 (sigma receptor chaperone 1)
- CRLF3 (cytokine receptor like factor 3)
- ZNF326 (zinc finger protein 326)
- DCHS1 (dachsous cadherin-related 1)
- SNUPN (snurportin 1)
- NPY (neuropeptide Y)
- NRAD1 (non-coding RNA in the aldehyde dehydrogenase 1A pathway)
- PFDN2 (prefoldin subunit 2)
- AK2 (adenylate kinase 2)
- MED24 (mediator complex subunit 24)
- RBM7 (RNA binding motif protein 7)
- LBR (lamin B receptor)
- CBX3P2 (CBX3 pseudogene 2)
- MAP1S (microtubule associated protein 1S)
- TTC33 (tetratricopeptide repeat domain 33)
- LOC284080
- CCDC82 (coiled-coil domain containing 82)
- FAM135A (family with sequence similarity 135 member A)
- IL1B (interleukin 1 beta)
- OSBPL3 (oxysterol binding protein like 3)
- EXTL2 (exostosin like glycosyltransferase 2)
- TUT4 (terminal uridylyl transferase 4)
- RBM26-AS1 (RBM26 antisense RNA 1)
- SLC30A7 (solute carrier family 30 member 7)
- PXK (PX domain containing serine/threonine kinase like)
- OPALIN (oligodendrocytic myelin paranodal and inner loop protein)
- FAM76B (family with sequence similarity 76 member B)
- CCL4 (C-C motif chemokine ligand 4)
- TBL1XR1 (TBL1X/Y related 1)
- ANGEL2 (angel homolog 2)
- MED1 (mediator complex subunit 1)
- VPS54 (VPS54 subunit of GARP complex)
- CYLD (CYLD lysine 63 deubiquitinase)
- IPO5 (importin 5)
- FDCSP (follicular dendritic cell secreted protein)
- FCRL4 (Fc receptor like 4)
- IFNGR2 (interferon gamma receptor 2)
- NKAPD1 (NKAP domain containing 1)
- RCAN1 (regulator of calcineurin 1)
- TIPRL (TOR signaling pathway regulator)
- SMU1 (SMU1 DNA replication regulator and spliceosomal factor)
- MIER1 (MIER1 transcriptional regulator)
- GNAL (G protein subunit alpha L)
- ZNF300P1 (zinc finger protein 300 pseudogene 1)
- CBFB (core-binding factor subunit beta)
- C1RL (complement C1r subcomponent like)
- MTURN (maturin, neural progenitor differentiation regulator homolog)
- ARHGEF2 (Rho/Rac guanine nucleotide exchange factor 2)
- MIEF1 (mitochondrial elongation factor 1)
- GABRQ (gamma-aminobutyric acid type A receptor subunit theta)
- LIMK1 (LIM domain kinase 1)
- ETS1 (ETS proto-oncogene 1, transcription factor)
- CORO6 (coronin 6)
- LMNB2 (lamin B2)
- QRFPR (pyroglutamylated RFamide peptide receptor)
- CFAP97 (cilia and flagella associated protein 97)
- APBA3 (amyloid beta precursor protein binding family A member 3)
- TMEM200B (transmembrane protein 200B)
- FMO6P (flavin containing dimethylaniline monoxygenase 6, pseudogene)
- CSNK1E (casein kinase 1 epsilon)
- C1orf116 (chromosome 1 open reading frame 116)
- SLFNL1 (schlafen like 1)
- SPATA42 (spermatogenesis associated 42)
- SCMH1 (Scm polycomb group protein homolog 1)
- ELAC1 (elaC ribonuclease Z 1)
- USP21 (ubiquitin specific peptidase 21)
- TTBK2 (tau tubulin kinase 2)
- WEE1 (WEE1 G2 checkpoint kinase)
- ZNF266 (zinc finger protein 266)
- JRKL (JRK like)
- CRTAM (cytotoxic and regulatory T cell molecule)
- CPOX (coproporphyrinogen oxidase)
- CSNK2A2 (casein kinase 2 alpha 2)
- MAPRE2 (microtubule associated protein RP/EB family member 2)
- C4orf17 (chromosome 4 open reading frame 17)
- BTG3 (BTG anti-proliferation factor 3)
- CYP8B1 (cytochrome P450 family 8 subfamily B member 1)
- CAMK2D (calcium/calmodulin dependent protein kinase II delta)
- TXNRD1 (thioredoxin reductase 1)
- RGS2 (regulator of G protein signaling 2)
- HOXA2 (homeobox A2)
- RNF170 (ring finger protein 170)
- LOC100130452 (uncharacterized LOC100130452)
- CCDC54 (coiled-coil domain containing 54)
- SPAG16 (sperm associated antigen 16)
- ARG1 (arginase 1)
- AKR1B1 (aldo-keto reductase family 1 member B)
- AFP (alpha fetoprotein)
- HSD17B11 (hydroxysteroid 17-beta dehydrogenase 11)
- PAK1 (p21 (RAC1) activated kinase 1)
- DNAAF6 (dynein axonemal assembly factor 6)
- ZBTB44 (zinc finger and BTB domain containing 44)
- NYNRIN (NYN domain and retroviral integrase containing)
- OR10H1 (olfactory receptor family 10 subfamily H member 1)
- FAM229B (family with sequence similarity 229 member B)
- ZNF518B (zinc finger protein 518B)
- LINC00309 (long independently transcribed non-coding RNA 309)
- ZNF644 (zinc finger protein 644)
- RPGRIP1L (RPGRIP1 like)
- IKBKE (inhibitor of nuclear factor kappa B kinase subunit epsilon)
- ZNF827 (zinc finger protein 827)
- ADD3 (adducin 3)
- EFCAB7 (EF-hand calcium binding domain 7)
- CFH (complement factor H)
- TMEM217 (transmembrane protein 217)

Gene list: MCF7
A immortal human breast-derived cell line cell that has the characteristics: Human cell line derived from breast adenocarcinoma. TKG0479 (Deposited from Tohoku Univ.). (Cell Line Ontology, CLO_0050868)
